Organism: Rattus norvegicus
Source: miEAA, GO Annotations indirect mature

microRNAs (1):
rno-miR-133a-5p

microRNA set: phosphatase regulator activity (GO:0019208)
